Structure: hyp12
Species: Caenorhabditis elegans
Database: WormBase anatomy annotations
Description: Preanal hypodermis
Identifier: WBbt:0004376
Parent terms: is a hypodermal cell

Genes expressed here (33):
- apl-1 (Amyloid-beta-like protein): WBPaper00037623
- btbd-10 (BTB domain-containing protein): WBPaper00005281
- ceh-88 (Homeobox domain-containing protein): WBPaper00029055
- cpz-1 (Cathepsin Z-1): uncertain, WBPaper00006379
- cri-2 (Putative metalloproteinase inhibitor tag-225): WBPaper00031003
- eor-1 (C2H2-type domain-containing protein;Zinc finger protein): WBPaper00005344
- eor-2 (EOR-2): WBPaper00005344
- evl-20 (ADP-ribosylation factor-like protein 2): WBPaper00049679
- glb-1 (Globin-like protein): uncertain, WBPaper00032254
- hpl-1 (Chromobox protein homolog hpl-1): WBPaper00028349
- itr-1 (Inositol 1,4,5-trisphosphate receptor itr-1): WBPaper00003693 | enriched, WBPaper00065841
- lin-29 (C2H2-type domain-containing protein;Zinc finger transcription factor lin-29): WBPaper00002521
- lon-2 (LONg): uncertain, WBPaper00029002
- mab-9 (T-box protein 12): uncertain, WBPaper00029055
- mfb-1 (F-box domain-containing protein): WBPaper00024548
- mlt-10 (Molting protein mlt-10): WBPaper00026763; WBPaper00036066 | enriched, WBPaper00065841
- mlt-8 (uncharacterized protein): WBPaper00026763 | enriched, WBPaper00065841
- nas-33 (Zinc metalloproteinase nas-33): WBPaper00035910
- nas-36 (Zinc metalloproteinase nas-36): WBPaper00024242
- nas-37 (Zinc metalloproteinase nas-37): WBPaper00024242
- nas-7 (Zinc metalloproteinase nas-7): enriched, WBPaper00065841 | uncertain, WBPaper00035910
- ndg-4 (Nose resistant-to-fluoxetine protein N-terminal domain-containing protein): uncertain, WBPaper00003655
- nhr-206 (Nuclear receptor): WBPaper00036257
- nhr-208 (Nuclear Hormone Receptor family): WBPaper00036257
- nhr-25 (Nuclear hormone receptor family member nhr-25): enriched, WBPaper00065841 | uncertain, WBPaper00004124
- nrf-6 (Nose resistant to fluoxetine protein 6): uncertain, WBPaper00003655
- qua-1 (Protein qua-1): WBPaper00026763; WBPaper00027129 | enriched, WBPaper00065841
- rncs-1 (ncRNA): WBPaper00032126
- smf-3 (NRAMP-like transporter smf-3): WBPaper00035485
- sur-5 (Acetoacetyl-CoA synthetase): WBPaper00003142
- unc-115 (Actin-binding lim zn-finger protein limatin involved in axon guidance): uncertain, WBPaper00003196
- vha-17 (V-type proton ATPase subunit e): WBPaper00026591
- Y18D10A.23 (Amino acid transporter transmembrane domain-containing protein): uncertain, WBPaper00005281

Genes expressed here: enriched, WBPaper00065841 (670):
T25B9.1, rhy-1, dpf-6, col-177, col-13, H40L08.2, F18E3.12, F01G10.10, col-161, grd-12, Y37A1A.2, col-110, mltn-13, K12G11.6, fmo-4, grsp-1, C01C10.2, lin-42, lrp-1, col-173, cuti-1, vglu-2, lipl-6, dhs-16, dbd-7,
crim-1, klf-3, cnc-8, brp-1, C15F1.2, col-61, Y102A11A.5, ptr-11, M03F4.6, str-176, lon-1, F13D11.4, cnc-3, fasn-1, C30G12.4, sqt-1, K10D3.6, col-105, ptr-17, cyp-42A1, Y106G6D.6, Y53F4B.27, C11H1.5, let-805, ZK930.2,
F53H4.3, subs-4, W10G11.1, C27A7.5, cutl-29, hhat-1, C35A5.11, F59F5.7, C15A11.7, T05A7.1, ugt-41, cyp-32A1, F17H10.2, C50F4.8, let-4, nlp-30, col-168, sta-2, grl-4, acdh-6, B0410.3, D2023.1, nlp-25, bus-10, col-181,
col-174, nlp-33, T19B10.2, F36A2.3, Y57G11C.31, sym-1, C34F11.8, nlp-28, R03H10.2, ttr-20, T17H7.7, W01F3.2, K01D12.9, Y43C5A.3, dct-8, nlp-27, dbd-9, tdo-2, ZK154.1, F16B4.4, dcar-1, cut-4, Y46H3A.4, col-91, dbd-14,
grdn-1, Y46G5A.29, ZK795.6, slc-17.9, B0454.5, F13D12.3, R12E2.7, best-24, twk-47, sru-27, Y51A2D.18, pugs-4, cpg-23, F57G12.2, adt-1, C31C9.7, ugt-58, ram-5, chil-13, fip-6, Y48G8AL.12, ras-2, ham-1, col-175, skpo-3,
oac-29, K09H9.8, F33D11.16, col-166, grd-6, col-88, dpy-31, col-79, C35A11.2, lpr-5, spin-1, lgc-32, col-109, F46C5.10, Y105E8A.13, col-169, ttr-8, bli-6, H03E18.1, ttr-32, Y32G9B.1, oac-46, C15C6.1, nac-1, del-6,
F55H12.4, E01G4.6, Y73B6BL.44, ptr-22, F37C4.6, F53B3.6, AC3.5, C39E9.8, sma-1, sem-2, best-1, Y7A9A.79, cdh-9, cnc-6, phlp-2, slc-25A29, dpy-5, F56B3.2, best-14, col-158, dpy-4, C26B9.3, T24D3.2, lgc-27, col-133,
ptr-23, lips-3, R07E5.4, nlp-29, Y48G8AL.16, pqn-35, ltd-1, col-107, W10G11.3, mlt-9, clec-180, T16G1.2, wrt-6, K09H9.5, col-182, col-41, ptr-18, T13C2.2, C30F12.5, col-63, col-156, nas-30, R02F2.8, col-73, col-97,
col-58, Y11D7A.3, F39D8.3, C27B7.9, che-14, dpy-6, F57F5.3, grsp-2, C06G1.1, F16B4.7, F32D8.7, acs-3, col-144, col-10, C18H9.5, F41F3.3, nas-13, fbn-1, T01D3.3, T25G12.3, C18D11.1, Y105C5A.8, Y71F9B.13, ptr-15, sups-1,
F29C6.1, F28H7.8, mlt-11, C02F5.14, T22B7.3, F55B11.4, W02H5.8, B0393.5, col-101, eat-20, ptr-2, Y37A1A.3, gmap-3, col-48, hog-1, F53B3.5, far-5, lon-8, col-89, igcm-1, Y18H1A.9, F41C3.2, lec-8, col-104, H23N18.5,
twk-1, hil-7, H42K12.3, C39B5.5, bus-24, ceeh-2, F08F3.4, cnc-10, hpo-36, pqn-37, cpt-3, adt-3, wrt-9, egl-20, dbd-8, col-12, noah-2, C36B7.5, cest-24, lin-46, F21G4.1, F18E3.11, F16C3.2, suro-1, poml-3,
C16B8.2, nsy-4, lgc-44, R12E2.14, F44E2.4, acox-1.2, mup-4, dct-7, bus-4, daf-6, lgc-21, Y17G9A.4, grl-18, acox-1.1, Y58A7A.2, F12A10.9, pugs-11, amdh-1, metr-1, lin-44, col-69, Y47D7A.11, col-60, alh-9, pana-1,
C10C5.3, adt-2, R05G9R.1, mboa-1, col-111, Y54E10A.17, T06A4.3, col-113, M03E7.2, cysl-3, F46C8.8, cutl-28, T14A8.2, ugt-25, srlf-7, col-33, nspg-1, F53A9.7, srlf-1, C17C3.15, F44A2.3, rol-3, T08B1.4, abu-12, nspe-1,
ptr-8, abch-1, fat-6, lips-7, C34C12.6, ZK1025.3, col-186, dbd-17, Y45F10D.14, F15E6.10, Y41G9A.10, C11E4.7, F53F1.4, fshr-1, ptr-14, ptr-6, F11A5.9, dpy-13, col-117, wrt-4, wrt-2, F23F12.12, ram-2, nhr-43, col-150,
F42A8.1, cnc-2, col-167, elf-1, cutl-9, cdo-1, ifb-1, cut-2, Y45F10D.6, cyp-13A2, mlt-3, nas-9, F44F4.3, col-3, C05D9.4, kin-16, C11H1.9, dhs-5, haao-1, F48C1.9, dex-1, paqr-3, ora-1, fipr-22, col-77,
mab-7, kmo-1, C39E9.7, F18E9.4, F53A9.6, F01D5.6, F43G6.4, C11G10.1, phy-2, tag-297, rol-8, col-155, col-17, C16B8.3, C52G5.2, C02F4.4, F53A9.8, zipt-2.2, E04F6.6, dhs-21, clec-146, ptr-10, gpx-5, ceh-6, nekl-2,
grl-15, C02E7.6, ugt-4, F11E6.11, col-90, R11F4.1, K02E11.10, F58E6.13, cnc-7, pat-12, C01A2.2, ifa-1, lpr-1, kynu-1, argn-1, twk-22, acp-6, Y106G6E.3, clec-1, lpr-4, abu-13, abcx-1, Y47D7A.13, lips-9, B0222.5,
fmo-3, sqt-3, F15E6.4, R07E3.6, cdh-3, vab-23, Y22D7AL.6, C14B9.3, F12A10.1, srdh-1, C49H3.16, ptr-4, col-162, dbd-13, nas-38, nhr-80, F14F9.8, col-130, H10E21.4, acs-5, inx-12, lin-26, C01B10.11, jud-4, ugt-63,
pmp-2, col-118, C33A12.19, K11G9.5, cyp-14A5, F33A8.7, dhp-1, T04F8.8, ceh-43, grd-16, F46G11.2, ZK180.5, nit-1, amt-1, acn-1, K07E1.1, C08H9.15, lpr-7, dyf-4, Y55B1BL.1, tyr-4, R08A2.5, F48D6.4, mua-3, spi-1,
F45D3.3, pept-3, W03F9.11, inx-13, txdc-12.1, F57H12.6, Y47G6A.33, F47E1.2, hpd-1, catp-1, egl-5, Y38H6A.5, col-106, ttr-59, atf-8, F25E5.8, C06E7.4, Y59E9AL.4, F45D3.4, lgmn-1, col-120, tyr-6, R02E4.3, best-17, prx-13,
nlp-34, C04F12.16, Y71G12B.25, irld-6, fipr-24, col-154, lon-3, cpg-7, F46C3.6, F56D6.8, cutl-24, bli-2, grl-16, dbd-5, ptr-16, lpr-6, C26F1.1, col-157, C18D11.6, tatn-1, R74.2, F46F2.3, rol-6, mltn-9, lec-6,
F59E11.7, aass-1, C02E7.7, elt-3, atf-2, uroc-1, fat-5, mam-5, grh-1, agmo-1, spp-13, W06A11.1, ZK84.1, epic-2, haly-1, col-71, F59E11.6, W09G12.10, H13N06.2, T19A5.3, ZK550.6, C55A6.12, cpg-22, K02G10.15, C29G2.6,
cpn-2, col-184, ceh-30, Y106G6E.1, col-143, cutl-4, col-38, B0034.1, cutl-21, T21C9.9, sqt-2, col-14, ZK180.6, far-3, ugt-8, col-122, ptr-1, R12E2.15, blmp-1, dbd-3, F13B6.1, nlp-31, aagr-4, F38B7.2, fkb-4,
T27F6.8, C08G9.2, F31F7.1, F47B10.5, C30H6.5, K03H9.3, spig-16, rol-1, Y50D4B.4, F21A3.3, E04F6.8, col-65, noah-1, nas-11, cutl-8, ptr-3, bed-3, Y47D7A.15, mfsc-1, F35F10.1, epic-1, B0457.2, ugt-60, C23H4.8, col-138,
B0303.11, pah-1, cnc-1, swt-3, glna-2, let-653, C54E10.11, scav-2, col-95, Y4C6B.2, D2030.12, Y15E3A.4, F35C11.6, F15B9.8, F10D11.6, T06G6.6, grl-12, F56D3.1, bli-1, cutl-17, epic-3, F41C3.11, zmp-3, lpr-3, vglu-3,
rig-4, F36H1.11, T06D8.10, B0403.5, col-180, T25G12.11, osm-7, col-170, col-115, col-68, Y54F10AM.6, pept-2, B0361.9, ugt-46, W02F12.8, dbd-19, mam-8, cutl-20, T19C3.2, C09F5.1, F33D4.6, F15E6.3, T01B7.13, dbd-15, gtnt-16,
bus-5, lact-8, grl-7, catp-3, col-49, mua-6, ZK353.2, C07E3.10, R102.11, swt-5, col-145, ZC250.4, col-125, nhx-3, spig-17, T12B3.2, col-34, F36H9.5, F45E4.5, grl-5
